Gene set: limited hip movement
Species: Homo sapiens
Database: Harmonizome dataset HPO Gene-Disease Associations
Description: A decreased ability to move the femur at the hip joint associated with a decreased range of motion of the hip. (Human Phenotype Ontology, HP_0008800)
Link: http://compbio.charite.de/hpoweb/showterm?id=HP:0008800
Set type: phenotype
Association: gene-phenotype associations by mapping disease genes to disease phenotypes
Measurement: association by data aggregation

Genes (22):
DST BICD2 TRPV4 RNU4ATAC FBN2 KAT6B COL2A1 TPM2 MMP2 CHST3 HSPG2 ZBTB20 PTH1R COMP GPC6 SLC26A2 TNNT1 SPEG MYH3 FGFR3 PIEZO2 ESCO2
